# short scapula

Organism: Mus musculus
Source: Mouse Genome Informatics, Mammalian Phenotype annotations of single-gene genotypes

reduced length of either or both of the large, flat bones of the back part of the shoulder

Genes whose perturbation gives this phenotype (7):
- Bpnt2 (3'(2'), 5'-bisphosphate nucleotidase 2): Bpnt2<Gt(RST634)Byg>/Bpnt2<Gt(RST634)Byg> PMID:18695242
- Hapln1 (hyaluronan and proteoglycan link protein 1): Hapln1<tm1Nid>/Hapln1<tm1Nid> PMID:9988279
- Ihh (Indian hedgehog): Ihh<tm1Amc>/Ihh<tm1Amc> PMID:11748145
- Nabp2 (nucleic acid binding protein 2): Nabp2<tm1.2Kkha>/Nabp2<tm1.2Kkha> PMID:23408915
- Npr2 (natriuretic peptide receptor 2): Npr2<cn>/Npr2<cn> PMID:5713631
- Pds5b (PDS5 cohesin associated factor B): Pds5b<tm1Jmi>/Pds5b<tm1Jmi> PMID:17652350
- Zeb1 (zinc finger E-box binding homeobox 1): Zeb1<tm2Yhi>/Zeb1<tm2Yhi> PMID:9389660

Identifier: MP:0004340
Parent terms: is a small scapula
